Organism: Homo sapiens
Source: DISEASES (Jensen lab), knowledge channel; confidence from 1 to 5

Genes annotated directly: confidence 5, MedlinePlus | confidence 4, UniProtKB-KW (8):
- GAA (alpha glucosidase)
- PYGL (glycogen phosphorylase L)
- PYGM (glycogen phosphorylase, muscle associated)
- PFKM (phosphofructokinase, muscle)
- SLC37A4 (solute carrier family 37 member 4)
- G6PC1 (glucose-6-phosphatase catalytic subunit 1)
- GBE1 (1,4-alpha-glucan branching enzyme 1)
- AGL (amylo-alpha-1,6-glucosidase and 4-alpha-glucanotransferase)

Genes annotated directly: confidence 4, UniProtKB-KW (14):
- ALDOA (aldolase, fructose-bisphosphate A)
- ENO3 (enolase 3)
- EPM2A (EPM2A glucan phosphatase, laforin)
- GYG1 (glycogenin 1)
- GYS2 (glycogen synthase 2)
- LAMP2 (lysosome associated membrane protein 2)
- LDHA (lactate dehydrogenase A)
- PGAM2 (phosphoglycerate mutase 2)
- PGM1 (phosphoglucomutase 1)
- PHKA1 (phosphorylase kinase regulatory subunit alpha 1)
- PHKA2 (phosphorylase kinase regulatory subunit alpha 2)
- PHKB (phosphorylase kinase regulatory subunit beta)
- PHKG2 (phosphorylase kinase catalytic subunit gamma 2)
- PRKAG2 (protein kinase AMP-activated non-catalytic subunit gamma 2)

Term: ICD10:E740
